Absent hand
Homo sapiens, Human Phenotype Ontology gene annotations

The total absence of the hand, with no bony elements distal to the radius or ulna.

Identifier: HP:0004050
Synonyms: Acheiria
Parent terms: is a Aplasia/hypoplasia involving bones of the hand; is a Transverse terminal upper limb defect

Genes with this phenotype in their diseases (18):
- ARHGAP31 (Rho GTPase activating protein 31): Adams-Oliver syndrome (ORPHA:974, very frequent)
- BTRC (beta-transducin repeat containing E3 ubiquitin protein ligase): Isolated split hand-split foot malformation (ORPHA:2440, occasional)
- DLL4 (delta like canonical Notch ligand 4): Adams-Oliver syndrome (ORPHA:974, very frequent)
- DLX5 (distal-less homeobox 5): Isolated split hand-split foot malformation (ORPHA:2440, occasional)
- DLX6 (distal-less homeobox 6): Isolated split hand-split foot malformation (ORPHA:2440, occasional)
- DOCK6 (dedicator of cytokinesis 6): Adams-Oliver syndrome (ORPHA:974, very frequent)
- EOGT (EGF domain specific O-linked N-acetylglucosamine transferase): Adams-Oliver syndrome (ORPHA:974, very frequent)
- EPS15L1 (epidermal growth factor receptor pathway substrate 15 like 1): Isolated split hand-split foot malformation (ORPHA:2440, occasional)
- FBXW4 (F-box and WD repeat domain containing 4): Isolated split hand-split foot malformation (ORPHA:2440, occasional)
- LMBR1 (limb development membrane protein 1): acheiropody (OMIM:200500, very frequent); Isolated acheiropodia (ORPHA:931, very frequent)
- NOTCH1 (notch receptor 1): Adams-Oliver syndrome (ORPHA:974, very frequent)
- PLXND1 (plexin D1): Moebius syndrome (ORPHA:570, occasional)
- RBPJ (recombination signal binding protein for immunoglobulin kappa J region): Adams-Oliver syndrome (ORPHA:974, very frequent)
- REV3L (REV3 like, DNA directed polymerase zeta catalytic subunit): Moebius syndrome (ORPHA:570, occasional)
- SEM1 (SEM1 26S proteasome subunit): Isolated split hand-split foot malformation (ORPHA:2440, occasional)
- TBX3 (T-box transcription factor 3): Ulnar-mammary syndrome (ORPHA:3138, occasional)
- TP63 (tumor protein p63): Isolated split hand-split foot malformation (ORPHA:2440, occasional)
- WNT10B (Wnt family member 10B): Isolated split hand-split foot malformation (ORPHA:2440, occasional)
